Relations of Homo sapiens CMKLR2 in MSigDB transcription factor motif sets, through Pathway Commons

CMKLR2 has its expression controlled by FOXA1; FOXC1; FOXF2; REPIN1; TCF12.